Organism: Mus musculus
Source: Gene Ontology annotations
Aspect: biological process
Evidence codes: IMP mutant phenotype

Genes annotated directly (1):
- Aldh1a3 (aldehyde dehydrogenase family 1, subfamily A3): acts upstream of or within, IMP (results in development of corpus striatum) PMID:17207476

GO term: nucleus accumbens development
The progression of the nucleus accumbens over time from its initial formation until its mature state. The nucleus accumbens is a collection of pleomorphic cells in the caudal part of the anterior horn of the lateral ventricle, in the region of the olfactory tubercle, lying between the head of the caudate nucleus and the anterior perforated substance. It is part of the ventral striatum, a composite structure considered part of the basal ganglia.
Identifier: GO:0021768
Synonyms: accumbens nucleus development
Parent terms: is a neural nucleus development; part of striatum development; part of limbic system development
